Transcription factor: Pax8 (paired box 8)
Species: Mus musculus
Database: DoRothEA
Confidence scale: A (highest, curated) to E (lowest, predicted from motifs or co-expression)

Confidence A, negative mode of regulation (3):
Tg Trp53 Tshr

Confidence A, positive mode of regulation (8):
Slc5a5, Bcl2, Gata3, Tert, Wt1, E2f1, Ncam1, Tpo
